Gene set: BTO:0000379
Species: Homo sapiens
Database: Enrichr library Jensen TISSUES
Set type: genes or proteins expressed in a tissue or cell type
Resource: http://tissues.jensenlab.org/

Genes (351):
AAGAB, ABCA9, ABHD17A, ABHD8, ACAD8, ACSF3, ACTL6A, ACTR3B, ADAM15, ADGRA2, ADGRG7, AFTPH, AGGF1, ALG10, ANKHD1, ANKHD1-EIF4EBP3, ANKRD26, ARGLU1, ARHGAP27, ARHGAP4, ARHGEF17, ARL5B, ARMC10, ASB3, ASIC3,
ASPN, ATF7IP, ATG101, ATG2B, ATG4B, ATG9A, ATOSB, AZI2, BAALC, BCL11A, BEND5, BEX4, BOC, BRD7, C1QTNF3, CBR4, CBX8, CCDC107, CCNJL, CD248, CDC42, CDC42EP1, CDC42EP2, CDCA8, CDK4,
CDKN1C, CELF4, CEND1, CERCAM, CERS2, CERS4, CHMP6, CHRNA9, CLPTM1L, CLXN, CNOT10, CNOT7, CNPY4, CNTLN, COA1, COPS7A, CREB3L1, CREB5, CSRNP3, CXCL14, DAGLB, DARS1, DCAF10, DCLRE1C, DET1,
DHX58, DIRAS3, DLX1, DLX2, DLX5, DLX6, DMAP1, DNAJC1, DPF3, DPP3, DRC9, DROSHA, DYNC2H1, EBAG9, EBF2, EFCC1, EFEMP2, EIF2A, EIF2AK2, ELMO2, ENOX1, EPHB3, EPN2, EPYC, ERGIC2,
ERGIC3, EYA1, EYA2, EYA3, FBRS, FBXO9, FEZF2, FHL3, FIBIN, FLRT3, FNBP1, FRZB, FSD1, FUT8, GARS1, GBGT1, GLIPR2, GMEB1, GMNN, GMPPA, GORAB, GPATCH1, GPATCH2, GPC3, GPHRB,
H3BMM0, HAP1, HAVCR2, HDHD5, HIF3A, HNRNPUL1, HOXB7, I6L893, ICE2, IFT57, ILKAP, INTS11, ISL2, ISYNA1, ITSN2, IWS1, JKAMP, JMJD1C, JMJD6, KANSL3, KAT8, KCNIP2, KDM4D, KIF26B, KLHL22,
KMT2E, LAP3, LMBR1, LRRC1, LTBP4, LUC7L, MAD2L2, MAEA, MAFB, MAGT1, MATN4, MBOAT2, MEAF6, MED17, MED9, MEOX2, METTL13, MFSD8, MIA2, MICAL1, MLST8, MOB1A, MORC4, MPPE1, MREG,
MRPS35, MSX1, MTA3, MTBP, MTCL2, MTERF2, MTO1, MUC20, MXRA8, MYH7B, MYNN, MYPN, NARF, NDFIP1, NDN, NEMF, NHERF2, NKIRAS2, NLGN1, NOB1, NOL10, NPEPL1, NPM1, NRDE2, NSMF,
NSUN4, NSUN5, NTAQ1, NUBP2, NYNRIN, OC90, OGFOD1, OSBPL1A, OSR2, PAAF1, PACS1, PAPOLG, PARP6, PBK, PCDH12, PCID2, PCNX2, PDPR, PERP, PHF21A, PHF8, PHOX2A, PIGU, PITX1, PJA1,
PLK3, PLPPR3, PLXNA3, PNISR, PPCS, PPIL3, PPL, PREX2, PRKD3, PRRG3, PRRT2, PRTFDC1, PRXL2A, PTGES2, PTGFRN, QKI, QTMAN, RAB34, RAB3GAP2, RAB8B, RADIL, RADX, RALGPS2, RASSF9, RBM14,
RBM26, RFT1, RHOJ, RHOQ, RIC3, RIN3, RINT1, RNF19B, RNF216, RNF31, RSAD1, RSBN1, RSPO3, RUFY3, RUVBL2, SAMM50, SAP30L, SCAP, SCRN2, SDC2, SERTAD3, SH3RF1, SHARPIN, SIL1, SLC25A23,
SLC44A2, SLC52A1, SLC52A2, SLC66A3, SLITRK6, SLTM, SMARCB1, SMU1, SPATA6, SPEN, SPRTN, SPX, SRPRB, SSBP2, SUSD4, SYS1, TAF1A, TANC2, TAPBPL, TAPT1, TBC1D1, TBC1D15, TENT4B, TES, TFR2,
TMED4, TMEFF2, TMEM119, TMEM150A, TMEM242, TMEM248, TMEM25, TMEM35A, TMEM45A, TMEM86A, TMTC2, TMUB2, TNRC18, TOR1AIP1, TOR2A, TPST2, TRAM1L1, TRMT13, TRMU, TRPS1, TSPAN9, TTC21B, TTC5, TUBD1, TXNDC11,
UACA, UBAC2, UBE2W, UBQLN1, USP39, USP47, VIM, WDR41, WDR70, WIPI1, WWTR1, YIPF3, ZBTB8A, ZC3H14, ZCCHC7, ZCCHC8, ZCWPW1, ZNF268, ZNF514, ZNF521, ZNF556, ZNF573, ZNF691, ZNF777, ZNG1A,
ZNG1C
